EPI-2249-1 (PTK2B)
Homo sapiens, Harmonizome dataset NURSA Protein Complexes

Set type: protein complex
Association: protein-protein complex associations by identification of protein in complex recovered using IP-MS
Measurement: protein complex by immuno-precipitation followed by mass spectrometry

Genes (26):
- APPL2 (adaptor protein, phosphotyrosine interacting with PH domain and leucine zipper 2)
- B3GLCT (beta 3-glucosyltransferase)
- CARMIL3 (capping protein regulator and myosin 1 linker 3)
- CDK13 (cyclin dependent kinase 13)
- CDKL5 (cyclin dependent kinase like 5)
- EEF1G (eukaryotic translation elongation factor 1 gamma)
- EIF3C (eukaryotic translation initiation factor 3 subunit C)
- ERICH3 (glutamate rich 3)
- FLNA (filamin A)
- GIT1 (GIT ArfGAP 1)
- HCFC1 (host cell factor C1)
- HDAC11 (histone deacetylase 11)
- HSPA1B (heat shock protein family A (Hsp70) member 1B)
- HSPA5 (heat shock protein family A (Hsp70) member 5)
- HSPA6 (heat shock protein family A (Hsp70) member 6)
- HSPA8 (heat shock protein family A (Hsp70) member 8)
- HSPB1 (heat shock protein family B (small) member 1)
- LMNA (lamin A/C)
- NKX2-5 (NK2 homeobox 5)
- NUCB1 (nucleobindin 1)
- ORC3 (origin recognition complex subunit 3)
- SMARCC2 (SWI/SNF related BAF chromatin remodeling complex subunit C2)
- SPACA7 (sperm acrosome associated 7)
- TUBA3E (tubulin alpha 3e)
- UBA52 (ubiquitin A-52 residue ribosomal protein fusion product 1)
- UBQLN4 (ubiquilin 4)
